# developmental delay with sleep apnea

Organism: Rattus norvegicus
Source: Alliance of Genome Resources disease annotations
Evidence codes: IEA electronic annotation

An autosomal dominant intellectual developmental disorder characterized by hypotonia, global developmental delay, central and/or obstructive sleep apnea, and feeding difficulties that has material basis in heterozygous mutation in the KCNK3 gene on chromosome 2p23.

Associated genes (1):
- Kcnk3 (potassium two pore domain channel subfamily K member 3): implicated via orthology, IEA based on KCNK3 (Hsa)

Identifier: DOID:0070717
Synonyms: DDSA
Parent terms: is a autosomal dominant intellectual developmental disorder
